# 3-hydroxy-3-methylglutaryl-CoA lyase deficiency

Organism: Saccharomyces cerevisiae S288C
Source: Alliance of Genome Resources disease annotations
Evidence codes: IEA electronic annotation

An amino acid metabolic disorder characterized by metabolic acidosis without ketonuria, hypoglycemia, and a characteristic pattern of elevated urinary organic acid metabolites, including 3-hydroxy-3-methylglutaric, 3-methylglutaric, and 3-hydroxyisovaleric acids that has material basis in homozygous or compound heterozygous mutation in the HMGCL gene on chromosome 1p36.11.

Associated genes (2):
- LYS20 (homocitrate synthase LYS20): implicated via orthology, IEA based on HMGCL (Hsa), Y71G12B.10 (Cel)
- LYS21 (homocitrate synthase LYS21): implicated via orthology, IEA based on HMGCL (Hsa), Y71G12B.10 (Cel)

Identifier: DOID:0070541
Synonyms: 3-hydroxy 3-methyl glutaric aciduria; 3-hydroxy-3-methylglutaric aciduria; 3-hydroxy-3-methylglutaryl-coenzyme A lyase deficiency; 3-hydroxyl 3-methyl glutaric aciduria; deficiency of hydroxymethylglutaryl-CoA lyase; HMGCLD
Parent terms: is a autosomal recessive disease; is a amino acid metabolic disorder
